Organism: Homo sapiens
Source: Probes & Drugs

Targets (12):
- ALDH1A1 (aldehyde dehydrogenase 1 family member A1): biochemical pActivity 4.85
- AMPC: biochemical pActivity 5.65
- CASP3 (caspase 3): biochemical pActivity 4.71
- HPGD (15-hydroxyprostaglandin dehydrogenase): biochemical pActivity 4.55
- MAPT (microtubule associated protein tau): biochemical pActivity 4.8
- NPC1 (NPC intracellular cholesterol transporter 1): biochemical pActivity 5.95
- RAB9A (RAB9A, member RAS oncogene family): biochemical pActivity 6.05
- RORC (RAR related orphan receptor C): biochemical pActivity 5.0
- SENP6 (SUMO specific peptidase 6): biochemical pActivity 4.66
- SENP7 (SUMO specific peptidase 7): biochemical pActivity 5.1
- SENP8 (SUMO peptidase family member, NEDD8 specific): biochemical pActivity 4.55
- SMN1 (survival of motor neuron 1, telomeric): biochemical pActivity 5.6

Compound: PD232847
